JHH4
Homo sapiens, Harmonizome dataset CCLE Cell Line Gene Mutation Profiles

cell line derived from liver (Cancer Cell Line Encyclopedia)

Set type: cell line
Association: gene-cell line associations by mutation of gene in cell line
Measurement: gene mutation by hybrid capture sequencing

Genes (93):
AAK1, ACVR1C, ACVR2A, ADAM28, AFF4, AKAP12, ANAPC5, AR, AURKC, CACNB2, CDK11A, CEP43, CLTCL1, CREB3L2, DACH1, DGKB, DLL4, EGF, EIF3A, EPHA3, EPHA6, FGFR3, FLI1, FN1, FNBP1,
FOXP1, GPR137, GRIA3, GUCY2C, HIF1A, HSP90B1, ILK, INHBA, IRAK2, ITPR2, KAT6A, KLK3, KLK7, LAMA1, LATS2, LMNA, MAF, MAML3, MAP2K1, MAP3K14, MAP4K3, MAPKBP1, MECOM, MTCL1, MUC1,
MYLK, MYO3A, NCAM1, NFATC1, NPR1, NPRL2, NR1H2, OBSCN, OR2L13, PAPPA, PAX3, PCDH15, PDE4DIP, PDGFRA, PGGT1B, PIP5K1C, PKHD1, PREX2, PRKCA, PRKDC, PTPRC, RANBP17, RECQL4, ROBO2, RPN1,
RPS6KC1, RPS6KL1, SMG1, SMO, SPEN, STK25, STK31, TACC3, TEC, TMEM123, TP53, TP63, TRIB3, TRIP13, TTN, TYRO3, UNC13C, VEGFC
